Therapeutic Target Database, clinical trial target

Drugs by highest clinical status
Phase 2: VX-15
Phase 1/2: Pepinemab

Function: Regulates GABAergic synapse development. Promotes the development of inhibitory synapses in a PLXNB1-dependent manner. Modulates the complexity and arborization of developing neurites in hippocampal neurons by activating PLXNB1 and interaction with PLXNB1 mediates activation of RHOA. Promotes the migration of cerebellar granule cells. Plays a role in the immune system; induces B-cells to aggregate and improves their viability (in vitro). Induces endothelial cell migration through the activation of PTK2B/PYK2, SRC, and the phosphatidylinositol 3-kinase-AKT pathway. Cell surface receptor for PLXNB1 and PLXNB2 that plays an important role in cell-cell signaling.
Synonyms: SEMAJ; GR3; CD100; C9orf164; BB18; A8
Gene: SEMA4D
Target: Semaphorin-4D (SEMA4D)
